CMP-N-acetylneuraminate monooxygenase activity
Mus musculus, Gene Ontology annotations

Catalysis of the reaction: CMP-N-acetyl-beta-neuraminate + 2 Fe(II)-[cytochrome b5] + 2 H+ + O2 = CMP-N-glycoloyl-beta-neuraminate + 2 Fe(III)-[cytochrome b5] + H2O.

Identifier: GO:0030338
Synonyms: CMP-N-acetylneuraminic acid hydroxylase activity
Parent terms: is a oxidoreductase activity, acting on paired donors, with incorporation or reduction of molecular oxygen, another compound as one donor, and incorporation of one atom of oxygen
Aspect: molecular function
Evidence codes: IBA biological aspect of ancestor; IDA direct assay; IEA electronic annotation; IMP mutant phenotype

Genes annotated directly (1):
- Cmah (cytidine monophospho-N-acetylneuraminic acid hydroxylase): enables, IDA PMID:21987817; IMP PMID:22692205; IDA PMID:7608218; IEA; 1 more
